Organism: Drosophila melanogaster
Source: Alliance of Genome Resources disease annotations
Evidence codes: IEA electronic annotation

Associated genes (1):
- tkv (thickveins): implicated via orthology, IEA based on BMPR1B (Hsa)

Disease: acromesomelic dysplasia 3
An acromesomelic dysplasia that is characterized by short stature and shortened limbs with severe distal limb anomalies with rudimentary fingers and toes and that has material basis in homozygous mutation in the BMPR1B gene on chromosome 4q22.
Identifier: DOID:0081237
Synonyms: acromesomelic chondrodysplasia, with genital anomalies; acromesomelic chondrodysplasia with or without genital anomalies; acromesomelic dysplasia, Demirhan type; AMD3; AMDD
Parent terms: is a autosomal recessive disease; is a acromesomelic dysplasia; is a ovarian disease; is a Congenital Limb Deformities
